# N,N-Diethyl-3-methylbenzamide

Organism: Homo sapiens
Source: DSigDB
Evidence: ChEMBL activity

Targets (1):
- HPGD (15-hydroxyprostaglandin dehydrogenase): Potency 25118.9 nM
